RUNX3 (part 3 of 4)
Homo sapiens, Harmonizome dataset ENCODE Transcription Factor Targets

runt-related transcription factor 3. This gene encodes a member of the runt domain-containing family of transcription factors. A heterodimer of this protein and a beta subunit forms a complex that binds to the core DNA sequence 5'-PYGPYGGT-3' found in a number of enhancers and promoters, and can either activate or suppress transcription. It also interacts with other transcription factors. It functions as a tumor suppressor, and the gene is frequently deleted or transcriptionally silenced in cancer. Multiple transcript variants encoding different isoforms have been found for this gene. [provided by RefSeq, Jul 2008] (NCBI Entrez Gene Database, 864)

Link: http://www.ncbi.nlm.nih.gov/gene/864
Set type: transcription factor
Association: target gene-transcription factor associations by binding of transcription factor near transcription start site of gene
Measurement: transcription factor DNA-binding by ChIP-seq

Genes, continued:
AK8, NTN1, PASK, NUP107, SPP1, FLJ41941, SNX4, PPP1CB, GADD45G, CPPED1, GSDMB, ESR1, RUNDC1, LCMT2, SMIM3, CENPA, CCNB1IP1, GAL3ST4, PAIP2B, TICAM1, HCLS1, GALNT11, HSPB7, SEPTIN2, NCLN,
MIR449B, MPLKIP, PPP1R15B, HUWE1, STIM1, HPDL, IPO11, CXCR3, PTP4A2, RPL17, SAMD13, ESR2, CEP83, SDHAF3, IL12RB2, RASD2, SKI, CMTM3, DRC3, LIG4, APOL2, NCAPH2, EXOSC4, ORC5, MYSM1,
CCR9, NOL8, MRPL30, CSF2, NAA60, SUCNR1, PCARE, YJU2, GRINA, IFITM2, SOWAHB, BTBD19, MIAT, RPL9, ETNK1, HEXA-AS1, IQSEC1, PPP6R1, MRPL11, MRPL44, ABCC5, NKAIN2, CYFIP1, SLC39A6, CLTA,
ALDH18A1, AP3M2, CLIC2, SIRAL1, ENKUR, RPS27L, DENND2C, FUCA2, HEY2, BAP1, STAM2, DNAJC30, BRK1, NRXN3, RNF146, HYPK, BRCC3, HOXC4, ACP6, ADSS2, DCXR, CCDC169, GPRIN1, ATP6V0E1, GUSBP5,
AHSA1, GSTZ1, RNF6, HSPA14, RRN3P1, SCD5, RAD9B, CDKN2A, RRAGC, SPAG7, LOC100507564, MGAT1, MIR550B1, CNOT3, NT5M, PDIA6, PTK2, LIMK2, RRP36, CD200R1, RAD51D, MIR4270, SLA2, SLC16A3, CPQ,
LDHB, CEP104, RMRP, CACUL1, PPM1B, NT5C, LONRF1, ID2, RNF41, GTF2I, KCNMB1, CHST14, CALR, PNMT, GRHL3, CUL4A, FDFT1, C9orf85, LONP2, FRMD8, POLR2L, TBL3, RAD23A, RPS8, SNX16,
LEMD3, RPL41, SLC32A1, NRGN, CORO7-PAM16, SET, MAP2, TEX30, RPF1, SLX4IP, LRRC4B, PDAP1, DPH7, ITPR2, PKD1, RPL8, HSP90AB1, DDX39A, THAP10, PTX3, HMX3, JMJD4, PKN1, KLHL42, AFDN,
NASP, STT3A, UQCC6, RNH1, CAPN15, EID1, STAM, GANC, SULF2, TDG, MIR4515, DPY19L4, LOC729609, RAB12, PIK3CD, KCTD20, ITFG1, DIMT1, FTL, PPP2CA, CHKB, PI4K2B, SOX12, THSD1P1, DDX12P,
CLMB, NEK3, LGALSL, POLR1A, MECP2, LOC93622, CHD1, CLUH, MRPL34, GSPT1, PBK, GAK, TFAP4, SRCIN1, PLEKHM1P1, COX4I1, FLVCR1-DT, TBC1D17, PCM1, DDX47, INSM1, TARS2, BTF3L4, KCNMB4, DAPP1,
PRKAA1, LIN37, METTL1, MCM5, SESN3, LENG1, CILP, GBP4, LGALS3, BAZ2B, LTB4R2, CITED1, PSMG4, NUP98, MEI1, PDK3, PGAP3, RBM15, CENPH, GUSBP1, NF1, MIR199B, SPIN2B, DNAI2, CAMSAP1,
CIAO1, ICAM3, CSNK1D, PSME1, SNORA3A, FKSG29, AKR1B1, ELL, RRAGD, RNF103-CHMP3, OR13C2, CTDSP1, ATXN7L2, ABHD17B, ATE1, GADD45GIP1, NAB1, NEDD4L, CNR2, ADAM10, NTAN1, TAB1, PROSER3, ARRB1, GPR82,
BARHL1, PLEKHJ1, SNORA7B, GUCY1B1, LEPROT, DNAJC13, MIR3667HG, HDGFL3, METTL17, LINC00515, COPB2, BCL9L, FANCI, FNDC3A, ATP5MG, PIM2, COL8A2, FNTB, MDH2, SERINC5, MIR196A2, THNSL1, ARHGAP24, MIR330, FAHD1,
CORO1B, NRBF2, STEAP1B, RBM23, H3C6, APIP, MIR132, FAM117A, TMEM273, IL18BP, FGFR1OP2, ARHGAP30, CDK14, PPP1R13L, PSMD8, LRRC49, ALG3, SNORA84, SNTB1, PDCD4, C1orf122, LUC7L3, MNT, CYLD, LRRTM3,
SLC18B1, ENOSF1, ACAD10, MBD6, BLK, HELQ, MAP6D1, RNASEH2C, NISCH, RSPH14, SKAP1, NOL11, OTUD1, MIR4657, SLC20A1, SNHG10, MTMR10, CXorf58, FAM81A, MBOAT1, GMIP, SAMD4A, ISG20L2, MIR4741, EEIG1,
TACSTD2, COLEC11, MIR142, METTL5, RBM26-AS1, EGLN3, ERP44, RAB39A, MIR567, SMG1, SAMD8, CD27, PDLIM5, IDNK, MROH8, C19orf12, MSANTD4, FMNL3, ATP11A, SLC30A6, SIM1, NDUFAF3, DFFB, ALG13, TASOR2,
RFTN1, RBIS, ATG10, CHMP3, PRCP, APOC4-APOC2, LOC100129931, JSRP1, MTPN, SLC2A1, PHF13, KCNQ1OT1, DNAJC3, NHERF1, PIGK, DBN1, NDUFA6, ABHD17A, ACTB, CHURC1, PARP4, PCCB, HINT2, NOTCH2NLA, STIM2,
TANK, TERF1, MIA2, EFHC1, CALCOCO1, LINC00486, RBM15B, EDF1, P2RY10, ST20-AS1, OAZ3, CNOT6, BRMS1L, PCK2, CENPV, POMT2, FGF14-IT1, DYRK3, FUOM, APRT, SNIP1, LRRC20, KLF5, THUMPD3, C3orf49,
LINGO1, NOL10, CNOT1, JMJD7, NFE2L3, DNAL1, COPE, PRAM1, TASL, ROGDI, C2CD3, FASTK, SAXO4, CD63, RBM19, NT5C3B, MTX2, MAP3K7, CDCA7L, TAF8, SARS1, BIN3, MIR146A, IAH1, CLK4,
SAA1, H2AC17, CHMP1A, FUNDC2, PRKCI, MAP3K14, AKAP8L, GSTK1, PDZD11, SH3GL1, SUCLG1, CEP112, ALLC, G6PC3, SLC39A1, BDNF-AS, ANKRD20A4P, OTUB2, CNOT2, ERCC5, SAE1, RSPH1, IL40, DCBLD1, DUSP4,
PNRC1, DECR2, MCOLN2, IKZF1, GALK1, ACTR3, CD99L2, NXPE3, NABP2, EXT1, AMFR, MYDGF, LOC100289511, PFKFB3, DEPTOR, DUSP12, CCDC138, CACNA1G, SSTR2, RAD54L2, CNNM2, CASP8, KLHL15, SLC31A1, EIF2B4,
L3MBTL2, SLC7A5P1, C19orf44, MARK3, CD302, DENND4B, SNTB2, LOC100507501, NMNAT1, DQX1, FAM222B, EIF5A2, SLC9B1, FOXS1, PRSS30P, TAF5L, RSBN1, SH2B3, CD276, BORCS6, SNX25, EEF1AKMT2, NCR2, NAPG, SEC61B,
NOSIP, FAM171A2, CSTF3, C9orf163, SAMD12-AS1, LOC148413, KCTD13, CHUK, NDC1, ACTL6A, ELF4, HSD11B1, POLR3G, LAMTOR2, CPD, ENC1, SCAND2P, NOCT, SMIM26, PDXDC1, EDEM3, STIL, GPATCH2, EBP, NPY,
FKBP7, STMN1, FRG1, SSU72, R3HDM4, PMS2P5, HMG20A, PER2, CIRSR, BRD9, RIC8B, PSEN1, G2E3, SLC10A5, STK36, SLC5A5, PTPMT1, MIR4706, MTHFSD, KPTN, NDUFA7, FHOD1, EIF5B, SLC43A1, H2AZ1,
FOXD4L1, FUZ, CMTR2, TIMM10, POLD3, MIR4493, ATP2C1, SNRK, CRACR2A, POLR3D, RABL2A, PODNL1, BRAF, DLGAP5, MIR548C, SMG5, RNF135, NDUFAF6, MFAP3L, RPP25, ERN1, FFAR1, NKX2-4, SNORA71E, COX7A2,
ARPC5L, SNORD1B, PSMA6, TAFAZZIN, CCDC137, SUPT4H1, MIDEAS, PRDM7, OSTF1, MSC, LOC554206, RPS11, ADGRG5, SETD2, FPGT-TNNI3K, EXTL1, MIR609, FABP9, LOC283710, STARD9, MIR4687, PSTPIP1, LOC100630923, RNF25, HNF1B,
MGST1, ATP5PF, CSPP1, ACVR1, HSF1, JOSD1, MIR4309, TIGD3, AVPR2, MIR3652, CEP192, PA2G4, ABHD14A-ACY1, AKR7A2, AKT1S1, NR2F6, LTB4R, SELENOI, PTPRCAP, LOC400927, DDX46, ST6GALNAC6, CORIN, SLC26A2, NCOR1,
SPDYA, HPS3, MIR365A, OR4D11, BCAT2, NTHL1, MED1, CNDP1, TBC1D9, IFT27, ATRX, NAF1, MBD4, SUDS3, DCAF15, SAR1A, CCDC38, LOC100379224, DDN, KIAA1586, ZBED11, SNORA61, MIR4647, BCAN, NAT10,
GOSR2, GLRX, DTYMK, RAB8B, CLCN2, SNORA37, LIN9, FDPS, SMARCA5, INTS7, SPTBN4, LINC00467, ENTPD6, PPP4R3A, STK16, MGST2, MED28, TESC, MFN1, MIR1284, MIR3655, LOC643339, CEMP1, P2RX4, NPLOC4,
CPLANE1, ARMC12, KIF13B, RGP1, SCCPDH, FBXW8, E2F2, RPTOR, RPL19P12, MORN2, ST7-OT4, SHMT1, C11orf21, EXOC2, MIR4322, PRRT2, LOC100506474, GIN1, CCDC107, C16orf46, CYFIP2, MRPS34, ENHO, MIR548H4, DROSHA,
KBTBD3, PLS1, RBBP4, MAT2A, PSMC4, GYS1, MIR762, RRAGA, ENPP5, ATF6B, MBNL3, AXIN1, TCTA, SNORD4B, MIR196A1, CIITA, NOTCH2, POMZP3, DIP2A, DCTD, JCHAIN, BLOC1S1, GFPT1, MAPK14, NCBP3,
JAK3, ILKAP, ATP5MC2, COG8, NEDD8-MDP1, FGGY, EPG5, PTGR2, MTO1, LINC01816, CHCHD2, TAF1A, RAB3IP, MMADHC, ASPSCR1, GAN, FOXD4, MTMR8, CDC123, H2AC11, KLHDC9, SCFD2, ANKRD9, SNORD95, PLK4,
OSTM1, FIZ1, CCDC61, C11orf42, RNPEPL1, CFAP58, NUP62, TMEM268, SEPTIN8, MRTFB, TCF12, NOM1, SPDL1, ACOT2, RAP2B, NPRL3, LRRC71, PRKCD, BHLHE40, ADD1, C11orf58, KLHL3, CFAP210, ESPNL, CBX5,
CCDC22, ALAD, SOCS6, ETAA1, ILDR2, CTHRC1, MICU2, DOK1, MBLAC2, HYKK, RABGGTA, FAM241B, TECPR1, DCAF10, BICRA, CCDC150, DAZAP1, ABHD8, SELENOT, FSIP2, SLC71A3P, EML2, SMYD5, LOC100130093, MTA2,
DNASE1, NCF2, POLR2J, PELO, ISY1-RAB43, RAB11FIP1, FZD5, KBTBD8, RASA2, PLEKHO1, LY96, PRDM13, CRACR2B, TIAL1, ABHD14B, ARHGAP22, ABI1, MAGEE1, QTRT2, ERICH3, STK40, CEP170, ARFIP1, PRR13, BMI1,
LIG1, PDLIM7, PLA2G12A, TACC3, POU4F1, RNF38, DNAJC25-GNG10, PIK3CG, DPP7, GGNBP2, SEC63, EPB41L2, SKA3, EIF2S3, ALCAM, CANX, DENND2B, PDCD10, FOXN3, H2BC18, EXD2, MTG2, ALDH1B1, SCARF2, PDE7A,
RMND1, SNORA14B, AP1G1, MAN1A2, SERINC3, FZR1, SPTY2D1, CARS1, PTGER4, REXO4, POU2AF1, TCFL5, RPL26L1, MIR3158-2, SERTAD3, CDR2L, SLAMF6, DPAGT1, CEP70, LLGL1, C1QTNF3-AMACR, PHF20, ATP5F1B, MAP2K3, PPIF,
FAM221B, B4GALT4, APTX, ANKRD39, GNAS-AS1, IL17A, LYRM4, SEC61A1, SMC1A, IL1RAP, NAGA, TIMELESS, EFHD2, ATP6V0A1, CIAO2B, HDAC2, MOB4, SPOPL, CWC22, KRI1, CAMK1D, ASAH1, SNORD33, PTHLH, FRS3,
CBS, NAA16, MIR3907, LRP11, TLNRD1, MRPL57, NR1H3, DUSP3, TCERG1, CLK2, PIGY, MIR320B1, GPCPD1, ABTB1, LACTB, KNOP1, SLC43A2, BRAT1, TFE3, PHYH, SARAF, DEPP1, RAB3GAP2, SEC23B, CD300A,
DRC1, MACROH2A1, ST20, MED21, LOC284023, EIF4G2, ANKRD19P, PTPN6, MIR1229, EOGT, CYTH3, CDCA5, COASY, HS3ST1, GOLGA8B, LRRC26, TEKT4, SMAGP, FAM91A1, MIR4683, PURG, HTATIP2, RIOK3, ATP8B3, GPBP1,
ARHGAP19, PAPLN, SMPD2, PROCA1, FBXW11, ARL6IP6, FASTKD4, PAFAH1B1, DAPK2, SUMF1, RALA, SLC46A3, KIF11, MIR4795, LOC100134868, LMBRD1, SLC39A3, MAK, SNORD45C, RCSD1, KCNH2, STARD10, MAST3, GPATCH11, KLF1,
RBM12, KSR2, LAG3, CUL9, MGC16275, TBL1XR1, EIF4H, IL5RA, SUV39H1, NDUFC1, NAAA, PLLP, MIR17HG, GPS2, NUP42, CYP1B1-AS1, COX5A, SIRT7, SEZ6L2, ISM2, COPS5, ADI1, NDST2, CCDC122, RNU6ATAC,
LEO1, MAN2A2, AMMECR1L, LOC100507194, POU6F1, CKLF-CMTM1, FAM114A2, COL1A1, MRPS18A, MTBP, CYB5R3, ST7-AS1, NDUFB7, HGSNAT, NMT2, LOC374443, EPS15L1, ALAS1, RGL2, EFCAB13, MSH2, DENND5B, RBM26, HDAC5, GABARAPL2,
DDX31, SUPT16H, ELAPOR1, SLC35A2, AP3B1, RNF26, HGFAC, ATP6V1D, HIRA, IL23A, SUGP2, TAF10, RAB5B, SLC52A2, IRAK1, PPIB, NFATC3, PLSCR3, ITM2B, DLG4, SNX1, CFL1, FERRY3, CCDC159, NCOA7,
HM13, MRPL17, ATPAF2, STK24, GIMAP1, SNRPB, HERPUD1, PGAP2, FLJ25758, ST3GAL6, LRRC57, ANXA2R, LMTK2, AGTPBP1, PCNX2, PCDHGB5, ATXN7L3, GALC, RNF40, SCARNA13, C11ORF48, BNIP5, DHRS4L1, RAB3GAP1, DESI1,
MCM6, IKBKB, CFAP157, MPZL3, SNU13, HSPA4L, HFE, QKI, FBXO15, CD28, CEP68, KIAA0319, CCNI2, ABT1, NDUFA8, BRPF1, ITPKB, CCDC82, SNORD77, LCTL, P2RX5, ADH5, LRRC40, TATDN1, TARBP1,
BST2, CDC25A, CSTF2T, PHOSPHO2-KLHL23, RELT, BLOC1S2, BNIP1, AMER1, PSAP, JAML, ADNP2, RIF1, CENPP, FAM86EP, CDK2AP1, MIR185, CDK13, MCFD2, MIR4439, INAFM1, RARS1, HDDC3, SREK1IP1, ASCC3, ATP6V1G2,
RBAK-RBAKDN, MRM2, GTF2A2, CDK6, HS3ST3B1, SIRPB1, CLDN7, MAN1A1, MAP7, BCL7A, POLE4, KRABD4, IL22RA2, CEP85, NOP58, SLC22A20P, CDC37L1, CCDC191, EXOC8, RCAN1, PSMD2, SETDB1, ILF2, CBFA2T3, RUNX3,
GP1BA, INO80E, FAM168B, CCDC59, POGK, LEKR1, ERP29, DNAJC18, TDRD3, GPR137B, NIPAL3, IL17D, PMPCA, LOC100506136, MIR4633, HDIP1, FDXACB1, STRADA, FBXO38, ROMO1, SURF4, NSRP1, ALYREF, ROBO3, SLC25A25,
ACP5, SLC35B3, PRMT7, TAF3, KLHL6, NCKAP1L, MTMR9LP, SNRNP70, CIP2A, NGLY1, PODXL2, PPP1R14B, GDF5, RBM27, BAX, FANCD2, IQUB, ENO4, HEXB, STAG3L2, FRAS1, MIR4774, HAR1B, SLC60A2, FH,
SOX9, EOLA1, DLK2, DNAJC17, C2CD4A, SYF2, PHF7, EPN1, STX8, ATG13, SCAMP1, BRCA1, ERCC6L2-AS1, CHMP7, ATL1, NDUFA2, CREBL2, CAV2, IL6R, ARMC9, DCUN1D1, GUSBP4, RTKN2, NDE1, MTERF4,
NUP54, MIR623, PSMG3, COMMD3-BMI1, HAUS1, S1PR4, HECTD4, MOK, BCS1L, FASTKD5, AHCTF1, SNORD83B, PRMT5, C14orf119, PIGU, TAFA3, H3-3B, CTSD, CFAP69, LOC439994, MIR1238, ANKRD13C, NCAPD3, TIA1, CREG1,
RAMP1, AMZ2P1, GTPBP10, NSMCE3, KIF26B, PAX5, RTCB, SNHG6, PTRH2, DISP2, SLC35F1, MFSD8, ITPR1, RPS4X, C6orf89, EP400P1, FADS1, PIGZ, ANKRD31, MAP1LC3B2, NAMPT, RNF13, FGF11, BTBD7, ILRUN,
H4C6, DPCD, EHMT1, IL7R, ATF7IP, MIR646HG, CASC3, C11orf91, PDLIM1, OTOP2, CDC23, AAK1, SETD1B, PXT1, IFT25, FIS1, LCN15, NRADDP, ERICH1, SMURF1, NFKBIA, CD59, DISP3, OR2T1, EPB41L4A-AS1,
IFRD2, CTNNBIP1, MANF, CR2, TEX22, CD86, PARP16, ODAPH, CCDC124, RMND5B, CDC42, L3MBTL4, PTPN2, GLIS2, PRR12, ERLEC1, EFCAB6, LINC00327, APOBEC4, FBN1, SNORD26, ART4, C5orf34, TCP1, GRK3,
SEC23IP, HIRIP3, CCS, BMPR2, MIR663A, IFT22, MRPL54, MYOM3, NUDT4, PHTF2, ZBED8L, TSPOAP1, FXYD7, CCR8, FCRLA, LOC100288842, CCN3, ERCC4, INTS2, SLC30A1, ANKRD63, RTEL1-TNFRSF6B, SECISBP2L, GTF2H2C_2, CORO1A,
PANK3, EMC10, P2RX1, SLC39A10, CYB5R5, HOXC6, BDH2, PABIR3, ATF3, PANK2, FAM216A, SAXO2, LGALS2, NKIRAS1, PITPNC1, IL12B, DGAT2, POLB, NLN, CCL25, BAZ2A, AP3M1, STOML1, LRRIQ3, CIB1,
HDLBP, C1orf174, MRPL35, NFATC1, MYH10, ASB6, SF3B1, CDIP1, AAMDC, BEND6, SWI5, ASH2L, RNASEK, PPP1R9B, SLC75A1, MTURN, SNORD55, RASAL2, NMRK1, CBX7, BCL2L13, MAX, SNORD15A, ATP2A3, TFG,
METAP1, DENND10P1, MIR21, ADAMDEC1, KLC2, PSIP1, ERV3-1, NMI, CXXC4, PLEKHA8P1, MORC2-AS1, PEX6, DDX19B, PMS2, ITPK1-AS1, MACIR, CYTH1, MLF1, JPT1, POC1B, OR7E91P, PCDH12, CYS1, CDR2, CNR1,
OIP5-AS1, ACOT4, MSH6, OST4, BICDL1, STMN3, CDV3, POLR1D, C2CD2L, MAOA, KYAT3, H4C1, NECAP2, TFF1, ECI2, LYL1, PPP1R42, DUS3L, FLNC, MED12L, ACOXL, DLX2, KCNQ4, KCNH1, EIF5A,
CARF, SLK, GLO1, SGMS1, KLHL18, SREK1, NR3C1, SPTLC2, MAP3K5, SLC26A10P, FAAP100, CFAP97, RPS6, PDCL, KCNJ4, SLC35H1, RIBC1, DGUOK, EEFSEC, KCNA1, FRA10AC1, MIR760, EEF1AKMT3, LEPROTL1, ADA,
MARCHF5, MFSD12, IL3RA, SEPT5-GP1BB, ACLY, BID, GART, PGRMC1, IL11RA, SYNGAP1, DRC12, LYSMD4, SINHCAF, HERC5, RNMT, NOTCH1, MMACHC, SPACA5, FBXW4P1, PUS10, PPP1CC, LOC91450, KDM4D, AKAP9, MIR23A,
SGPL1, GPC5, ALOX5, CNPY3, MTRF1, LILRB4, NUP35, SH3BP5L, HADHA, CEP164, SETD9, GEM, DUSP28, SPART-AS1, MAPKAPK2, TBC1D13, SSBP1, NDUFAF4, KIDINS220, ATN1, CUL2, MBP, LOC100130451, HIKESHI, KIF3A,
PPP5C, GPRC5B, MIR141, SON, FOSB, SLC35E2A, NUP58, AAAS, STYX, GPR155, C3orf38, KIF6, SEPTIN9, ANKRD33B, ADGRL1, IER5, ENDOD1, CREBZF, SNORD42A, PHAF1, ADGRD1, ARFGAP2, PRRC2C, NAXE, GATB,
LINC00092, TICRR, GDPD5, DGAT1, PRDM8, HMGA1, LOC645513, MGRN1, HCAR1, DNAJC15, RAD23B, C2CD4B, ANKRD6, ISOC2, RNF10, ELOF1, IVD, MTFMT, METTL2B, DHRS1, BUB1B, MAIP1, SWT1, SFPQ, STAT6,
THAP2, COMMD10, PHRF1, APEX1, PLD6, PAXBP1-AS1, H2BC13, HEY1, VCF1, LOC286367, AIMP2, H2BC7, GABPB1, LMBRD2, BRWD3, STT3B, RAB21, EHD4, LOC100288181, COX5B, DPF2, KLF10, MIR3131, CA11, BTNL3,
MAB21L3, COL16A1, PHOSPHO2, ADRB2, MIR1908, CNTROB, PINK1, ABLIM3, PURA, AGBL2, TGFB3, SEPTIN7, GBF1, INPP5F, MAP3K8, ATXN7, HMOX2, FKBP15, LAPTM4A, FBXL9P, PMVK, NUSAP1, PFN2, MRPL52, AP4M1,
RPL23, PTPN12, DENND1A, ACBD5, IFT20, ADRM1, SUMO3, SH2D3C, MRPL3, MSH3, PNPLA4, CDK19, PLEC, MYCL, TFRC, ARFGAP1, DAP, CDC26, LTA4H, CD226, EFNA5, FOXRED1, ISG15, RASGRF1, DNM2,
INPP4A, MIR548Z, PPP3CC, CD244, SNORD139, DYRK2, DIDO1, HYAL3, EMC3, KDELR1, RPS12, GMFG, RAB2A, DNAJB1, MRPL28, MIR4312, NUDT21, EIF3I, KCTD3, LITAF, SNORA10, CMTM6, ITM2A, NQO2, DHODH,
SSR1, GEMIN4, STAG1, SPPL2B, PCCA, PSMG2, SHCBP1, ENPP7, FBXL6, CHST11, SSBP4, SENP5, NUDT15, MCF2L-AS1, RANBP9, MYD88, PTK2B, NAPSA, GLOD4, MIR298, GCC2, LOC401052, MIR210HG, CYB561D1, CRYBB2P1,
SCRT1, NEK10, PEX5, LPIN2, LCE3A, FAM219A, MLH1, SEPTIN10, C2orf42, MCM3AP, MIR3665, C8orf33, SLC9A3-OT1, NCBP2, NSMCE2, GGPS1, ITLN2, SLC7A5P2, PACS1, CCNG1, ADM, KCTD17, CPLANE2, MAGOHB, DNAAF9,
RAB11FIP3, SCAF1, KAT6A, MED26, LOC81691, RAD54B, KRCC1, IFT57, ATXN7L3B, SORCS3, HDGF, SEM1, ITPKC, CHRNA1, PRP4K, PITPNM1, MIR146B, C16orf86, TSLIG3A, DOCK9, GBA2, OTUD7B, CERS6, ERMN, SIK3,
ARHGAP31, APOBR, STAG3L4, KIAA0753, SMCR8, MATCAP2, BAD, B4GALT6, ASF1A, RELL2, ACSL4, MTF1, CTH, SNHG5, CFAP91, ATM, CRCP, GXYLT1, SLC25A38, PCGF6, CEND1, DHX38, SNAP25, TBC1D30, ENTPD5,
SNORA17B, BOD1L1, B3GALNT2, ACAA1, TENT2, ANKRD44, IQCH, LSS, CXXC5, GPR142, PAF1, AGPAT2, CHD4, CDC42BPB, MIR3198-1, CS, TAF2, STRA6, DIABLO, TCF24, NUP93, PUSL1, RAD17, DNAI1, CTNNA1,
LRRC47, CCDC77, CBX4, NFAT5, ARID4B, EEF1E1-BLOC1S5, MAP4K2, SOX30, ESPL1, LAMB3, PLEKHA3, EPCIP-AS1, ALG10, SAMD10, PRDM15, NSUN2, LOC100129034, FAM3C, CCT7, ATG4D, CDK7, LNPK, IL7, RAB18, CSRP1,
PCIF1, PIGP, HELZ, LOC100128076, MICOS13, SDHAF2, GALNT10, FAM32A, MORN1, HIGD2B, MPHOSPH9, THUMPD2, POLR2J4, MPG, FAR1, MIS18A, SEPTIN11, NFIA, DBI, HNRNPL, SQSTM1, PIK3R1, SEC24D, RBMX, INTS13,
CEACAM1, AGTRAP, ARHGDIA, CCDC197, TAS1R1, AKIRIN2, RABEPK, COX18, PER1, PLEKHG2, DEPDC1B, CENPS-CORT, FBXO7, MED25, PMF1, DDX18, DNAJB9, CLHC1, NANS, PIBF1, NCAPG, SGO2, CAPRIN1, STYK1, REEP5,
MRPL58, NDUFA1, LOC100288069, NDEL1, NAPSB, PICK1, RIOK1, SAV1, EPB41L4B, RHOB, MOV10, HES7, RAD51L3-RFFL, PEPD, LOC100240735, COMMD1, REPS1, FAM86HP, ISG20, SLC41A3, SLC33A1, ACSM3, CFAP36, MIR3199-1, DCUN1D5,
H4C3, ABCB6, LSM11, PRINS, N4BP2L2, LOC145845, CROT, C8orf82, C19orf25, ITPR3, ETV3L, PCF11, TBX6, GPR180, SHLD2, LAS1L, HAPLN3, ACTRT3, CD80, ARL4A, FANCM, NCK2, CREB1, FBXO31, MXD4,
CCNC, RFX7, EPRS1, HIPK2, SIAH1, NRARP, FOXO1, POP1, GDF9, SPATA7, CHCHD4, ACYP2, KLHDC4, HBP1, MCRS1, CPAP, GADD45B, GTF3C3, SFT2D2, C3, SIX5, AIM2, MCAM, H2AX, PTTG1IP,
FBXO34, KIF20A, PRSS21, ANKRD13B, RBM18, SNRNP27, DOHH, GLS, PTER, ANGEL1, MIR3668, CDKN2D, GPAM, PELP1, NUS1, ATG9A, HAS1, C1R, TFB2M, HSPA2, RPS21, PYCR2, PCDHGC4, SIK2, EEIG2,
PPARD, RAB7A, DICER1, ENTR1, CREM, MEX3B, INKA1, SLC35F5, SART1, AMZ2, HCFC1R1, FAM76B, LOC728175, NSUN4, LOC100289561, STK11IP, TBC1D8B, SLAMF1, AMACR, SPTLC1, THAP5, SAT1, NOC3L, LIPA, ADSS1,
SNORD60, MIDN, ARGLU1, NHSL1-AS1, PARL, NDUFAB1, H2AC25, MEGF8, MSL3B, ERCC8, FDXR, IST1, MARCHF4, ESCO1, PHTF1, H2BC12, MIR484, BCAP31, STMP1, PGGHG, ABCA2, QPCTL, STAT4, DSG2, C6orf120,
LIN52, MIR1915, RPA2, NSG2, NTN5, PLAC8, PON2, PGLS, NUP155, MIR3691, STC2, RPL34, GDPD3, PIGS, GABPA, M6PR, SYCE3, TADA2A, MAP2K7, KLHL20, AHCYL1, NPHP3, NRP2, KIFAP3, NR1H2,
C4orf36, WHRN, IL1RN, PALS2, PITPNA, TMEM94, LINC00589, MGP, MARCHF2, MED7, BRIX1, CCDC69, C1QL4, G0S2, CSF2RB, GNB2, NDUFC2, LIPN, RUBCNL, DGKI, CAPN5, RPS6KA3, CYB561D2, B3GNT6, POC1A,
IFFO2, SLC2A5, ASB10, CEP63, ACKR3, ARHGAP26, ANAPC16, ODAD1, ANGPTL2, TECR, SDHD, RPL28, PDCD5, RNF126P1, ELOVL2, ANO5, NRIP1, LYN, RMI2, LAMB4, RGS5, GZMA, LRFN2, PCYOX1L, SUSD6,
NMB, CTDSPL2, LIX1L, LINC01547, HADH, SF3B4, POLI, TCTN3, SSR4, CAHM, ANKRD54, PDE6D, DIAPH3, DHRS7, SPEN, IRF5, PFAS, CPED1, ARID3C, LMNB1, RAB1A, ADPRM, POU3F2, CC2D1B, SCD,
KLF7, C15orf61, FBXO21, GGCX, HMG20B, CHST2, PPP2R1B, ANKRD29, SH2B2, FRK, CABP1, BMP8B, HOXB5, GALR2, PHETA1, SYS1-DBNDD2, TCP11L2, IRF1, SLC12A4, OGT, ODF2, GPR179, SPATC1, P3H3, POGLUT3,
MTIF2, PSPC1, ABCB10, LOC100129518, NPPC, RBM14, DHX9, LTK, CHD7, PKP4, HDAC3, MATR3, POT1, METTL22, PRPF19, MNS1, BBS5, SCRN2, CMTR1, RNASEH2A, LRIG3, CR1, PSMB4, SLC38A10, PALMD,
SLC38A7, CAT, AK4, RPL18, APEX2, OTUD4, ARL16, NAPRT, HSPBAP1, MIR4521, COQ8A, MRPS10, CNN2, CASKIN2, KHK, PLAAT3, FAM110A, LOC100287042, SPIDR, BTN2A1, SIX4, PATZ1, CHAF1A, TBC1D19, LOC100507557,
PRICKLE1, DTD2, IPCEF1, POLR2M, GSPT2, SLC67A2, MIR378D2, PGRMC2, PPM1J, GCH1, PRKAB2, EPB41L5, DALRD3, DPH1, OLMALINC, SNX12, SNAP29, NOTUM, TAF13, CCND2, SERF2-C15ORF63, LOC100129046, PDIA3, FKBP1B, ANGEL2,
CCDC57, LOC728739, SRP9, DTD1, LOC100132891, IMPACT, ACAP3, ARMC1, KRT18, BPTF, SESN1, FNDC5, NRF1, RNASEL, ASB1, DVL1, LRRC10B, NUP43, THEMIS2, HMGN4, MFAP3, STARD7, FTSJ3, DMAC2L, FBXO27,
LARS1, LOC729506, MIR4777, MAPKAPK5, PRELID3A, GMEB1, HSPA5, SERPINB8, REL, FOCAD, LTV1, DNAJC11, LINC02913, MICAL2, NEUROG2, ACD, P2RX7, FZD3, GET4, CAMK2G, CDC73, PEX2, CYP1B1, SLC16A5, MIR4519,
DCPH1, ELF5, ABCA17P, MUM1, RAB1B, MIF, SERPINI1, CIAO3, HAR1A, SNORD59A, AGPAT5, LYRM9, HDHD3, KBTBD2, ATPAF1, ATG16L1, DPY19L3, RNPC3, DCAF11, ICAM4, FCRLB, ATAD1, MIF4GD, SEMA6A, STRIP2,
RBM12B, GKAP1, TIGD5, ASB3, SLC9A5, BAALC, ITGAL, STKLD1, ARHGAP12, PTGS1, RAD54L, POLR1E, CCDC127, AHCYL2, SC5D, SLC12A5, POLR3K, PIK3R4, OSBPL9, CCDC90B, LOC100507577, SKP1, CCL15, ATXN3, DPM1,
MANEA, SVIP, RICTOR, CNN3, CCDC85C, RIT1, SAMM50, SAMD14, H2AC13, LOC100506207, AAMP, IGBP1, CENPL, ATP6V1B2, SYNJ1, INO80C, PEG10, PEX3, MIR4265, COQ5, NKAPL, IL17REL, HAMP, MEGF9, CARD11,
ARHGAP25, ALKBH4, MAP3K7CL, AP4S1, TSLIG3B, KLLN, RPUSD1, MLYCD, ANXA2, KCTD9, EIF2B1, CCDC121, CBX8, CNIH4, SLC25A24, INPP5E, DPY30, H2BC9, RETREG3, LGALS12, ATP6V0D1, DCPS, SENP6, MIR4756, FGFR4,
RNF2, NAA50, SNORD76, P2RX5-TAX1BP3, CA5BP1, LRWD1, NPBWR1, ARHGAP10, ARMH3, PDGFRB, RPL13, C19orf81, BNIP3, CFAP43, EDARADD, INPP1, MPI, LOC100131655, SMPD3, GPX7, DBF4B, RPL39L, RAB14, DUSP5, CEBPB,
FER, GUCY1B2, FASTKD2, MAPK13, PRPSAP1, DDX11L2, COX11, PPP2R5A, CYP4F12, SRSF10, SNHG32, AOX1, MIR4426, SNORA65, RUSF1, KAT7, LATS1, PAFAH1B2, COX8A, MACC1, CHURC1-FNTB, CCDC136, SLC47A1, OXLD1, AIFM1,
NIBAN1, NKD2, TBXA2R, CCDC112, CEP350, H2AC12, PSMD9, LRRC8D, CASP8AP2, CYC1, GOLT1B, RHOBTB3, EZR, MXD3, SPIN4, ANKRD28, IL10RA, MESTIT1, CD200, PDS5B, MX1, RAB36, KDM3B, LOC90784, STX4,
BICD1, SPTAN1, CENPI, AGO2, CENPE, CMKLR1, ANKRA2, ERI1, DRG2, NDUFS6, MRPL2, SNORD70, KLHL17, APOBEC3F, HSD17B4, NDUFB4, LOC100507634, FBXO4, LOC389765, IGF2R, KPNA6, POLD2, GTF2A1, PIAS3, CD3E,
ALKBH5, SNORA32, CCDC141, SDHA, KCNK5, MBNL1, TICAM2, EMC9, RNF181, SYNGR3, MIR4285, HELLS, EXOSC10, IL20RA, CHRNB2, TGM6, CCT2, PHB2, DTNA, NEK2, AGAP11, MXD1, PRPS1, FAS, POC1B-GALNT4,
CCZ1B, EPS8, ILK, SLC1A1, AURKA, TIMCC, HIBADH, SSR4P1, LGMN, SNRPF, CFAP299, ECH1, CHP1, LPCAT4, DEPDC5, CCDC92, CHRNB3, MMS22L, ALDH5A1, ATXN1, CCDC34, COXFA4, LZTFL1, DDX24, ADAT1,
LOC647323, SPRYD7, FEM1A, MIR3926-1, NLK, LOC642846, SMPD1, GCHFR, MRPL41, COG4, HSD17B12, STK33, STK39, MIR4678, ID3, NUDT1, C19orf73, SNRNP35, FDX2, C12orf57, SRSF4, BICDL3P, EDEM2, CDC6, ARL6,
GOLGA7, SPC24, JRK, SMO, ABHD2, COX10, EIF3L, MSMO1, CDC34, GTF3C6, SRSF5, CD8A, IKZF4, EPM2A, ARMCX5, RIC1, CRABP2, HOMER3, TIGD7, GFRA4, ICAM1, MAP2K2, LOC100130950, ACTR8, RABL3,
MIR4713, NRDC, SEMA3G, ENO2, PI4KB, ATP6V1A, LOC284632, ALKBH2, DCDC1, JAM2, RPL37A, FNTA, PDPK1, RAC2, DNM3, LOC100129083, NBEAL2, CCDC74A, ACOT13, RPSA, COMMD8, RPS19BP1, MIR33B, HEXA, LOC100506314,
ANKRD36BP2, PI4K2A, ACADSB, ST13, CFHR4, THOC1, PPTC7, GHRL, DNMT3B, SNORD111B, DAPK3, GPR150, CCL3, C2orf69, PLEKHM3, ACP1, MYL4, FARSB, LRRK1, L3MBTL3, NDUFB8, CEP85L, CEP290, CUL5, GJD3,
IFI16, LYST, LACC1, NDUFAF1, PKNOX1, HSD52, MIR7-2, PRCC, LPIN3, GAB3, SOX4, ISX, SCAMP2, CBX3, CENPK, SCLT1, GINS4, CD14, ARMC7, CRBN, CAPZA2, FGD6, IRAK2, KAT2B, STX6,
SPCS1, C4orf33, SLC50A1, TFIP11, LRP12, S1PR1, EPM2AIP1, CST3, RELA, BOD1, GTF2IRD1, PRPF18, PRKCA, MIR1227, SLC25A33, SLC13A3, PTPDC1, LOC100506023, HNRNPH1, L2HGDH, PRMT6, ARHGDIB, KIN, FCER2, MAP3K4,
CBFA2T2, ACTR6, CDHR2, DHX29, CHMP4B, NCF4, RPIA, P3H2, EFNB2, CEP295, PFDN4, RAP1GDS1, H2BC10, SIN3A, DNASE2, NBEAL1, YJU2B, STXBP3, NCEH1, SLC16A8, HMOX1, IL2RA, PRKX, ZNF473CR, CFLAR
